Organism: Homo sapiens
Source: miEAA, miRTarBase mature

microRNAs (33):
hsa-miR-1262, hsa-miR-25-3p, hsa-miR-32-5p, hsa-miR-335-5p, hsa-miR-3613-3p, hsa-miR-363-3p, hsa-miR-367-3p, hsa-miR-3672, hsa-miR-371a-5p, hsa-miR-371b-5p, hsa-miR-372-5p, hsa-miR-373-5p, hsa-miR-4325, hsa-miR-4701-3p, hsa-miR-4797-5p, hsa-miR-508-5p, hsa-miR-542-3p, hsa-miR-5586-3p, hsa-miR-616-5p, hsa-miR-6512-3p, hsa-miR-661, hsa-miR-6720-5p, hsa-miR-6736-5p, hsa-miR-6742-3p, hsa-miR-6776-5p,
hsa-miR-6849-3p, hsa-miR-6864-3p, hsa-miR-759, hsa-miR-766-3p, hsa-miR-7703, hsa-miR-873-3p, hsa-miR-92a-3p, hsa-miR-92b-3p

microRNA set: ZNF157
